microRNA set: N-retinylidene-phosphatidylethanolamine flippase activity (GO:0140347)
Species: Homo sapiens
Database: miEAA, GO Annotations indirect mature

microRNAs (1):
hsa-miR-335-5p
